Relations of Homo sapiens SNORD116-22 in curated interaction databases, through Pathway Commons

SNORD116-22 interacts with ILF3 (BioGRID) [PMID 22751105].